microRNA set: UGUGCCU
Species: Mus musculus
Database: miEAA, miRBase Seed family mature

microRNAs (1):
mmu-miR-7005-3p
